Disease: Insulin Resistance
Species: Homo sapiens
Database: Comparative Toxicogenomics Database
Identifier: MESH:D007333

Marker or mechanism genes (63):
- IRS1 (insulin receptor substrate 1): PMID 19734900
- ESR2 (estrogen receptor 2): PMID 37691128
- TNF (tumor necrosis factor): PMID 16493877, 20943792
- INS1: PMID 19586609
- HMGA1 (high mobility group AT-hook 1): PMID 23512162
- NEIL1 (nei like DNA glycosylase 1): PMID 21285402
- SREBF2 (sterol regulatory element binding transcription factor 2): PMID 20699619
- NOS3 (nitric oxide synthase 3): PMID 11457755, 12716763, 12947532, 19008412
- MRC1 (mannose receptor C-type 1): PMID 29035695
- INS (insulin): PMID 11522680, 24648896, 25796170, 33651899
- CD40 (CD40 molecule): PMID 29035695
- CPE (carboxypeptidase E): PMID 15358678
- HMOX1 (heme oxygenase 1): PMID 18375438, 19171794
- IRS2 (insulin receptor substrate 2): PMID 25808216
- PRKAR1A (protein kinase cAMP-dependent type I regulatory subunit alpha): PMID 29367455
- C3 (complement C3): PMID 18615583
- CCL2 (C-C motif chemokine ligand 2): PMID 29035695
- IGFALS (insulin like growth factor binding protein acid labile subunit): PMID 17726072
- IKBKB (inhibitor of nuclear factor kappa B kinase subunit beta): PMID 29036520
- CD163 (CD163 molecule): PMID 29035695
- PRKAA1 (protein kinase AMP-activated catalytic subunit alpha 1): PMID 19934007
- KCNJ11 (potassium inwardly rectifying channel subfamily J member 11): PMID 9032110
- LEP (leptin): PMID 10753628, 11342529, 24150608, 29650965
- ADRB2 (adrenoceptor beta 2): PMID 19034036
- RETN (resistin): PMID 16493877
- LEPR (leptin receptor): PMID 19452630, 20567778, 25367288, 28611668, 29988851
- AHR (aryl hydrocarbon receptor): PMID 25734695
- CTF1 (cardiotrophin 1): PMID 21803294
- AS3MT (arsenite methyltransferase): PMID 35226250
- ESR1 (estrogen receptor 1): PMID 37691128
- GPR17 (G protein-coupled receptor 17): PMID 34144038
- IGF2BP2 (insulin like growth factor 2 mRNA binding protein 2): PMID 35226250
- NLRP3 (NLR family pyrin domain containing 3): PMID 35226250
- FGF15: PMID 28673684
- TRIB3 (tribbles pseudokinase 3): PMID 20461355
- LIPC (lipase C, hepatic type): PMID 15504970
- CD36 (CD36 molecule (CD36 blood group)): PMID 14640889
- GNAS (GNAS complex locus): PMID 17062894
- NR4A1 (nuclear receptor subfamily 4 group A member 1): PMID 17785466
- IGFBP2 (insulin like growth factor binding protein 2): PMID 22537059
- SIRT1 (sirtuin 1): PMID 20068143, 21321189, 24442997, 25849131, 26026874
- HSD11B1 (hydroxysteroid 11-beta dehydrogenase 1): PMID 21786805
- GPX3 (glutathione peroxidase 3): PMID 19270708
- ACACB (acetyl-CoA carboxylase beta): PMID 22658938
- KLF14 (KLF transcription factor 14): PMID 29632379
- CD68 (CD68 molecule): PMID 29035695
- METTL14 (methyltransferase 14, N6-adenosine-methyltransferase non-catalytic subunit): PMID 35226250
- N-TUTCA2: PMID 28228267
- PRKAA2 (protein kinase AMP-activated catalytic subunit alpha 2): PMID 19934007
- AR (androgen receptor): PMID 21444647
- PIK3R1 (phosphoinositide-3-kinase regulatory subunit 1): PMID 14714311
- PTEN (phosphatase and tensin homolog): PMID 18303120
- PTPN1 (protein tyrosine phosphatase non-receptor type 1): PMID 10744717
- EGFR (epidermal growth factor receptor): PMID 22238402
- SREBF1 (sterol regulatory element binding transcription factor 1): PMID 22658938
- ITGAM (integrin subunit alpha M): PMID 29035695
- INSR (insulin receptor): PMID 10949030, 11887975
- MC4R (melanocortin 4 receptor): PMID 18454146
- NR4A3 (nuclear receptor subfamily 4 group A member 3): PMID 17785466
- GH1 (growth hormone 1): PMID 21559284
- CASP1 (caspase 1): PMID 22325453
- PLTP (phospholipid transfer protein): PMID 12754275
- SELENOP (selenoprotein P): PMID 14714311

Therapeutic target genes (19):
- ADIPOQ (adiponectin, C1Q and collagen domain containing): PMID 18931039, 21484566
- ADM (adrenomedullin): PMID 33491863
- HMOX1 (heme oxygenase 1): PMID 18375438, 19171794
- IL7 (interleukin 7): PMID 20376352
- LEP (leptin): PMID 10753628, 11342529, 24150608, 29650965
- METRNL (meteorin like, glial cell differentiation regulator): PMID 30213948
- NFE2L2 (NFE2 like bZIP transcription factor 2): PMID 33933676
- NOS3 (nitric oxide synthase 3): PMID 11457755, 12716763, 12947532, 19008412
- NUS1 (NUS1 dehydrodolichyl diphosphate synthase subunit): PMID 33812996
- PPARA (peroxisome proliferator activated receptor alpha): PMID 16168052, 21324916
- PPARG (peroxisome proliferator activated receptor gamma): PMID 16168052, 21354099, 21484566
- SCD (stearoyl-CoA desaturase): PMID 21661758
- SIRT1 (sirtuin 1): PMID 20068143, 21321189, 24442997, 25849131, 26026874
- SLC2A4 (solute carrier family 2 member 4): PMID 11947963
- SOD2 (superoxide dismutase 2): PMID 22829583
- SQSTM1 (sequestosome 1): PMID 33933676
- STS (steroid sulfatase): PMID 24497646
- XBP1 (X-box binding protein 1): PMID 27325692
- ZC3H10 (zinc finger CCCH-type containing 10): PMID 31775033
